Organism: Homo sapiens
Source: Rat Genome Database disease ontology annotations
Evidence codes: IAGP association of genotype and phenotype

Genes annotated directly (1):
- UNC119 (unc-119 lipid binding chaperone): IAGP from OMIM; IAGP from ClinVar PMID:11006213; IAGP from ClinVar PMID:25741868; 1 more

Disease: cone-rod dystrophy 24
A cone-rod dystrophy that is characterized by night blindness, defective color vision, and reduced visual acuity and that has material basis in heterozygous mutation in the UNC119 gene on chromosome 17q11.
Identifier: DOID:0081449
Synonyms: CORD24
Parent terms: is a cone-rod dystrophy; is a autosomal dominant disease
